Long foot
Homo sapiens, Human Phenotype Ontology gene annotations

Increased back to front length of the foot.

Identifier: HP:0001833
Synonyms: Disproportionately large feet; large feet; long feet
Parent terms: is a Abnormal foot morphology

Genes with this phenotype in their diseases (27):
- AGPAT2 (1-acylglycerol-3-phosphate O-acyltransferase 2): congenital generalized lipodystrophy type 1 (OMIM:608594)
- AIP (AHR interacting HSP90 co-chaperone): Pituitary gigantism (ORPHA:99725, very frequent)
- ASNS (asparagine synthetase (glutamine-hydrolyzing)): congenital microcephaly - severe encephalopathy - progressive cerebral atrophy syndrome (OMIM:615574)
- BSCL2 (BSCL2 lipid droplet biogenesis associated, seipin): congenital generalized lipodystrophy type 2 (OMIM:269700)
- EED (embryonic ectoderm development): Cohen-Gibson syndrome (OMIM:617561)
- FIBP (FGF1 intracellular binding protein): Tall stature-intellectual disability-renal anomalies syndrome (ORPHA:500095, occasional); tall stature-intellectual disability-renal anomalies syndrome (OMIM:617107)
- FLNA (filamin A): frontometaphyseal dysplasia 1 (OMIM:305620)
- GNPNAT1 (glucosamine-phosphate N-acetyltransferase 1): rhizomelic dysplasia, Ain-Naz type (OMIM:619598, 5/5)
- HERC1 (HECT and RLD domain containing E3 ubiquitin protein ligase family member 1): Megalencephaly-severe kyphoscoliosis-overgrowth syndrome (ORPHA:457359, frequent); macrocephaly, dysmorphic facies, and psychomotor retardation (OMIM:617011)
- INSR (insulin receptor): Donohue syndrome (OMIM:246200); Donohue syndrome (ORPHA:508, occasional)
- KMT5B (lysine methyltransferase 5B): intellectual developmental disorder, autosomal dominant 51 (OMIM:617788, 1/7)
- MEN1 (menin 1): Pituitary gigantism (ORPHA:99725, very frequent)
- MOCS3 (molybdenum cofactor synthesis 3): Molybdenum cofactor deficiency, type B2 (OMIM:621373, 1/1)
- NF1 (neurofibromin 1): Neurofibromatosis type 1 due to NF1 mutation or intragenic deletion (ORPHA:363700, frequent); 17q11 microdeletion syndrome (ORPHA:97685, occasional)
- NSD1 (nuclear receptor binding SET domain protein 1): Sotos syndrome (OMIM:117550, 2/2)
- PACS1 (phosphofurin acidic cluster sorting protein 1): Schuurs-Hoeijmakers syndrome (OMIM:615009)
- PDGFRB (platelet derived growth factor receptor beta): skeletal overgrowth-craniofacial dysmorphism-hyperelastic skin-white matter lesions syndrome (OMIM:616592)
- PIGL (phosphatidylinositol glycan anchor biosynthesis class L): CHIME syndrome (OMIM:280000, 1/1)
- POLR3A (RNA polymerase III subunit A): Wiedemann-Rautenstrauch syndrome (OMIM:264090)
- RNU4ATAC (RNA, U4atac small nuclear): microcephalic osteodysplastic primordial dwarfism type I (OMIM:210710)
- RPS6KA3 (ribosomal protein S6 kinase A3): intellectual developmental disorder, X-linked 19 (OMIM:300844, 1/6)
- SCARF2 (scavenger receptor class F member 2): Van den Ende-Gupta syndrome (ORPHA:2460, frequent)
- SETD2 (SET domain containing 2, histone lysine methyltransferase): Luscan-Lumish syndrome (OMIM:616831)
- SIM1 (SIM bHLH transcription factor 1): 6q16 microdeletion syndrome (ORPHA:171829, occasional)
- SUZ12 (SUZ12 polycomb repressive complex 2 subunit): Imagawa-Matsumoto syndrome (OMIM:618786)
- UBE3B (ubiquitin protein ligase E3B): Oculocerebrofacial syndrome, Kaufman type (ORPHA:2707, very frequent)
- UPF3B (UPF3B regulator of nonsense mediated mRNA decay): intellectual developmental disorder, X-linked, syndromic 14 (OMIM:300676, 1/11)
